Relations of Homo sapiens RTCA in MSigDB transcription factor motif sets, through Pathway Commons

RTCA has its expression controlled by NRF1; SMAD1.